Organism: Homo sapiens
Source: Harmonizome dataset CTD Gene-Chemical Interactions
Set type: chemical
Association: gene-chemical associations by manual literature curation
Measurement: association by literature curation

Genes (99):
ABCB1, ABCC9, ACACA, ACACB, ADIPOQ, AGER, AHR, AKT1, ATM, BAD, BAX, BCL2, BCL2L1, CASP3, CASP7, CASP8, CAT, CCND2, CCNE1, CRP, CXCL8, CYP11A1, CYP19A1, CYP1A1, CYP1B1,
CYP3A4, EDN1, EIF4EBP1, ESR1, FASN, FOS, FOXA2, FSHB, GCG, GPT, GSK3B, GSR, H2AX, HMOX1, HRH2, ICAM1, IFNG, IGF1, IGF2, IL1B, IL6, INS, IRS1, JUN, LEP,
MAPK1, MAPK10, MAPK3, MAPK9, MMP2, MMP9, MPO, MT-CO1, MTOR, NAMPT, NFE2L2, NFKBIA, NOS1, NOS2, NOS3, NQO1, NR1I2, NR1I3, NR3C1, PDX1, PLAT, PPARA, PPARGC1A, PRKAA1, PRKAA2,
PRKCA, PRKCB, PRL, RAF1, RBP4, RELA, RETN, RPS6, RUNX2, SELENOP, SERPINE1, SIRT1, SIRT3, SLC15A1, SLC22A1, SLC22A2, SLC22A3, SLC2A4, SLC47A1, SLC47A2, SP1, STAR, TDO2, TNF

Gene set: Metformin
A member of the class of guanidines that is the 1,1-dimethyl derivative of biguanide. (Chemical Entities of Biological Interest Ontology, CHEBI_6801)
Link: http://ctdbase.org/detail.go?type=chem&acc=D008687
